# umbilical cord cell line

Organism: Homo sapiens
Source: Harmonizome dataset TISSUES Text-mining Tissue Protein Expression Evidence Scores
Set type: tissue
Association: protein-tissue associations from automated text-mining of biomedical literature
Measurement: association by text-mining

Genes (219):
EOLA2, ICAM1, COL18A1, LRRC28, MANEA, SLC27A3, TNF, KDR, NOS3, HNRNPAB, VCAM1, LRRC4, RPS24, SEPHS1, TFPI, F3, NFKBIA, ANXA5, VEGFA, HOXB2, STK24, IGFBP7, OCLN, DDX46, CEP43,
HNF4G, ABCF1, IL17F, SELE, AP4M1, GPX1, PRDX2, PYM1, GPX4, GPX5, EVC, ZNF175, ERMAP, CAV1, CHST7, MMP9, IL1B, SMARCAD1, SERPINE1, ATR, FN1, ATP5PF, TJP1, STK26, ENTPD2,
DDAH2, SLC7A3, CASP3, CD226, TRAPPC10, ITGA3, PLPP1, YRDC, CDK5RAP3, HEMGN, CADM1, JUN, HGF, MBTPS1, NFKBIB, COL12A1, FUT1, TRAF2, SOD2, CMAHP, FGF2, PRDX1, CX3CL1, SERF1A, SERF1B,
CXCL8, ELP2, ALB, ECE1, PPP2R2A, SLC7A2, GPC1, TRIM22, MAPK12, SYMPK, DDX21, ST8SIA6, PLAU, TP53, CRIM1, KNG1, HBA1, RPL7A, MAGED1, CCL2, HMOX1, ADAM10, CX3CR1, COL4A3, HBA2,
PCDH1, DECR1, NACA3P, CDH5, RASGRP2, PTGS2, CHST2, MADD, SRC, LAIR2, GAPDH, ANG, PTGIS, HIF1A, MT2A, ID1, ZNF85, TNFRSF1A, DDOST, SLC7A7, THBS1, OPHN1, S100A13, P2RY2, NACA,
CDH1, DNAH8, TUBE1, SLC7A6, COL11A2, SLC7A1, NFKBIE, CASK, AGER, CD34, HMGA2, EIF2AK3, SAA4, PLCB4, STK25, SEMA5A, ETS1, SLC7A4, PSG5, ECE2, GLO1, PSMC6, DCTN2, SMPD3, COL11A2P1,
SDC4, HADHA, BEND3, RIPK3, ANLN, CDC27, COL4A2, MAP4K4, LGR5, LAIR1, EGR1, FLT1, MALL, MAPK8, PRCP, EGFL7, SNAP91, CD109, EDN1, C1QB, BAX, CREG1, CASP9, BORA, PDE9A,
DNTT, ABCE1, RND3, CD44, PHB2, CD1E, HADHB, IL1A, GIPR, MAPK14, AGPAT2, LAMA5, PLG, CCN5, PDGFB, PRKCA, NEU3, PPARG, DNM2, TIMP1, NOTO, IKBKB, GIPC1, TNXB, CSK,
PF4, SELENOS, TNFSF15, ITGB3, PNMA1, BCL2, VWF, MMP19, KLRC3, SET, HRAS, ITM2B, F10, VASP, BIRC5, TNXA, TIRAP, TFCP2, AKT1
